18722011-SuppTable2k
Homo sapiens, Harmonizome dataset GeneSigDB Published Gene Signatures

Study: PMID:18722011
Link: http://genesigdb.org/genesigdb/signaturedetail.jsp?signatureId=18722011-SuppTable2k
Set type: PubMedID
Association: gene-PubMedID associations by PubMedID of publication reporting gene signature
Measurement: association by data aggregation

Genes (25):
- ACTN2 (actinin alpha 2)
- ADAM11 (ADAM metallopeptidase domain 11)
- ADAM22 (ADAM metallopeptidase domain 22)
- AMOT (angiomotin)
- CADM3 (cell adhesion molecule 3)
- CDH11 (cadherin 11)
- CDH15 (cadherin 15)
- CTNNA1 (catenin alpha 1)
- DAAM2 (dishevelled associated activator of morphogenesis 2)
- FLOT2 (flotillin 2)
- GJB4 (gap junction protein beta 4)
- GP1BA (glycoprotein Ib platelet subunit alpha)
- ICAM1 (intercellular adhesion molecule 1)
- ITGBL1 (integrin subunit beta like 1)
- LAMA4 (laminin subunit alpha 4)
- LIMA1 (LIM domain and actin binding 1)
- MCAM (melanoma cell adhesion molecule)
- PCDHGA1 (protocadherin gamma subfamily A, 1)
- PCDHGB6 (protocadherin gamma subfamily B, 6)
- PCDHGC5 (protocadherin gamma subfamily C, 5)
- PRR5 (proline rich 5)
- SELP (selectin P)
- SIGLEC6 (sialic acid binding Ig like lectin 6)
- STAB1 (stabilin 1)
- TROAP (trophinin associated protein)
